microRNA set: cellular response to hydroxyurea (GO:0072711)
Species: Mus musculus
Database: miEAA, GO Annotations indirect mature

microRNAs (4):
mmu-miR-1199-5p, mmu-miR-34b-5p, mmu-miR-15a-5p, mmu-miR-9-5p
